Transcription factor: ZNF84 (zinc finger protein 84)
Species: Homo sapiens
Database: ChEA3 tissue library, cervix
Content: genes co-expressed with the factor in samples of this tissue

Co-expressed genes (300):
SENP6, MATR3, ZDHHC17, MPDZ, DNAJC10, DDR2, MLH3, ACKR4, CCDC14, TBCK, NPHP3, SMCHD1, TRPM7, TRAPPC8, DNAJC13, FBXL4, NT5C2, WDR11, PHF3, RCOR3, ZNF248, CCDC93, CNTLN, CHD9, CEP120,
DOP1A, FRA10AC1, USP34, RRAGB, SNX13, DYNC1LI2, PCMTD1, RIF1, ZNF224, TAS2R31, PCM1, ZMYM2, MON2, ENTPD4, SPIN3, SOS1, WSB1, FMNL2, IQCB1, DMTF1, BLTP1, PIK3C2A, REV3L, CHD6, ZNF189,
CPLANE1, TUT4, DPY19L3, PDE5A, TAS2R3, JMY, SHPRH, BTAF1, PCNX1, OGA, WDR19, SSBP2, REV1, VPS13A, C2CD5, ATG2B, CDC42BPA, FBXO3, PLEKHG1, CEP295, TCTN1, TIA1, KNTC1, RBM39, FAM13B,
ATM, KLHDC2, HERC2P9, ZDBF2, SCAF11, COL6A6, WDR26, RNF19A, ZNF33B, PMS1, HECTD2, GCFC2, ATR, ZKSCAN8, DORIP1, SPG11, MAN2A1, TGFBR3, RALGAPA1, MMP21, SLC38A2, RP11-1070B7.3, UGGT2, BMPR1A, SLC25A36,
KIAA0753, TAS2R19, NDUFB4P1, ZNF180, PBRM1, PARP6, SPICE1, MIOS, MAP3K7, CEP350, PYGO1, EIF3FP1, HERC2P2, NPEPPS, DDX18P1, FBXO38, ZNF841, DST, SAMD8, CCNT2, PTGES3P2, GOLGB1, DCAF13P3, LONRF1, KLHL22,
AC064850.4, MED23, LRIG3, FZD4, ZBTB37, SLC35F5, CASD1, BIRC6, UTRN, KIAA0232, NBAS, INVS, UBR1, FAN1, RIMKLB, UBE3A, SLC4A7, EFCAB13, PHF14, RP11-30L15.4, PJVK, PRPF39, TPP2, AHCTF1, RP11-445J14.1,
PHLDB2, ANAPC4, SREK1, KDM5A, MACF1, ERCC6L2, UBXN4, PHIP, CEP290, ZYG11B, TTC14, POLQ, VPS8, ZNF621, RP11-578F21.1, PRPF40A, RP11-75A9.3, OGT, DDX5, TAS2R4, WASHC4, DSTYK, SECISBP2L, SMARCAD1, PHF20L1,
TAS2R14, COL12A1, AC092881.1, SETX, ZNF780A, HECTD1, IFT80, ZSCAN29, DDX17, ANKRD36, CTC-448F2.6, MIA3, STAG1, USP47, USH2A, NHLRC2, UBR3, HNRNPLL, S100PBP, CHD1, MGA, ZFX, AC005042.2, SP3, GGNBP2,
PLEKHA1, MTR, SPATA7, ETNK1, HMGB3P14, WAPL, CKMT2, UBR2, OGN, RUFY3, TAS2R18P, ZNF507, SRSF10, NF1, VPS13C, THOC1, SPIN2A, USP9X, CEMIP2, USP40, TAS2R30, OXR1, RABEP1, ANGEL2, SLC22A15,
FHIP2A, SLC25A27, RP11-210N13.1, ANKRD20A8P, PRTG, PKD2, ARHGEF28, RP11-475E11.2, RMP64, RYK, ZNF81, TAS2R15P, CSRNP2, TP53BP1, BRWD1, LRP6, ZBED5, SCAI, LTN1, KTN1, TTC3, MAP3K4, NR2C2, MANSC4, R3HCC1L,
CH17-258A22.4, SMG1, SNX14, ANKRD36C, ZNF623, SMG1P3, VPS13B, ARID2, ATG14, TNPO1P1, PLEKHA8, TSTD2, SMG1P1, RBM22P4, HP1BP3, RAB3GAP2, TAS2R50, ALG10B, ESYT3, PUS7L, CBR4, ZNF572, ZNF106, VWDE, GOLGA8K,
MAP3K15, RUFY2, TMEM65, USP25, DMD, FNBP4, RP11-603K19.1, TMTC4, AC069063.2, PPM1L, HSPA8P19, CLDN20, MARCHF6, RANBP2, AKAP10, CMTR2, PCMTD2, ZNF181, ZNF33BP1, CREBZF, BDP1, MTND1P6, SMG6, MKLN1, TXNRD3
